Organism: Rattus norvegicus
Source: miEAA, GO Annotations indirect mature

microRNAs (2):
- rno-miR-21-5p
- rno-let-7i-5p

microRNA set: necroptotic signaling pathway (GO:0097527)
